Organism: Homo sapiens
Source: Enrichr library Jensen DISEASES
Set type: genes associated with a disease
Resource: http://diseases.jensenlab.org/

Genes (21):
ACADM ACADVL ADAMTSL4 BHMT CBL CTH FBN1 LMBRD1 MARS1 MAT1A MMAA MMACHC MMADHC MMD MMUT MSRB2 MTHFD1 MTHFR MTR MTRR SERPINC1

Set: Homocystinuria
